Cryptophthalmos
Homo sapiens, Enrichr library Rare Diseases AutoRIF Gene Lists

Set type: genes associated with a disease
Resource: https://amp.pharm.mssm.edu/geneshot/

Genes (27):
- FRAS1 (Fraser extracellular matrix complex subunit 1)
- ABO (ABO, alpha 1-3-N-acetylgalactosaminyltransferase and alpha 1-3-galactosyltransferase)
- ERG (ETS transcription factor ERG)
- SIX2 (SIX homeobox 2)
- FURIN (furin, paired basic amino acid cleaving enzyme)
- MAL (mal, T cell differentiation protein (MAL blood group))
- SACS (sacsin molecular chaperone)
- STAR (steroidogenic acute regulatory protein)
- FOXE3 (forkhead box E3)
- FREM1 (FRAS1 related extracellular matrix 1)
- SCD (stearoyl-CoA desaturase)
- EGR1 (early growth response 1)
- HMCN1 (hemicentin 1)
- GDNF (glial cell derived neurotrophic factor)
- SLIT3 (slit guidance ligand 3)
- OTX2 (orthodenticle homeobox 2)
- GATA4 (GATA binding protein 4)
- TYR (tyrosinase)
- HOXD11 (homeobox D11)
- FREM2 (FRAS1 related extracellular matrix 2)
- FREM3 (FRAS1 related extracellular matrix 3)
- SOX2 (SRY-box transcription factor 2)
- GRIP1 (glutamate receptor interacting protein 1)
- RAX (retina and anterior neural fold homeobox)
- DOLK (dolichol kinase)
- HOXA1 (homeobox A1)
- PAX6 (paired box 6)
